Ku70:Ku80 complex (GO:0043564)
Homo sapiens, miEAA, GO Annotations indirect mature

microRNAs (105):
- hsa-miR-6778-5p
- hsa-miR-548aq-5p
- hsa-miR-6785-5p
- hsa-miR-548j-5p
- hsa-miR-506-5p
- hsa-miR-548ay-5p
- hsa-miR-548i
- hsa-miR-548w
- hsa-miR-548l
- hsa-miR-1324
- hsa-miR-548o-5p
- hsa-miR-6780a-5p
- hsa-miR-26b-5p
- hsa-miR-6764-5p
- hsa-miR-6884-3p
- hsa-miR-548ar-5p
- hsa-miR-4796-3p
- hsa-miR-559
- hsa-miR-6840-3p
- hsa-miR-526b-5p
- hsa-miR-128-3p
- hsa-miR-3689b-3p
- hsa-miR-2682-5p
- hsa-miR-548ae-5p
- hsa-miR-5088-5p
- hsa-miR-361-5p
- hsa-miR-331-3p
- hsa-miR-548d-5p
- hsa-miR-6779-5p
- hsa-miR-548ak
- hsa-miR-218-2-3p
- hsa-miR-6799-5p
- hsa-miR-623
- hsa-miR-758-5p
- hsa-miR-4728-5p
- hsa-miR-423-3p
- hsa-miR-520h
- hsa-miR-6883-5p
- hsa-miR-548as-5p
- hsa-miR-548au-5p
- hsa-miR-548am-5p
- hsa-miR-3689c
- hsa-miR-6715b-5p
- hsa-miR-1233-5p
- hsa-miR-941
- hsa-miR-548a-5p
- hsa-miR-29b-1-5p
- hsa-miR-520g-3p
- hsa-miR-4514
- hsa-miR-615-3p
- hsa-miR-548ap-5p
- hsa-miR-30b-3p
- hsa-miR-3120-3p
- hsa-miR-548k
- hsa-miR-181b-5p
- hsa-miR-149-3p
- hsa-miR-4269
- hsa-miR-3927-5p
- hsa-miR-651-3p
- hsa-miR-548h-5p
- hsa-miR-548y
- hsa-miR-1296-5p
- hsa-miR-1915-3p
- hsa-miR-505-3p
- hsa-miR-4721
- hsa-miR-100-5p
- hsa-miR-196a-3p
- hsa-miR-92a-2-5p
- hsa-miR-324-3p
- hsa-miR-4692
- hsa-miR-548bb-5p
- hsa-miR-326
- hsa-miR-2909
- hsa-miR-124-3p
- hsa-miR-221-3p
- hsa-miR-7106-5p
- hsa-miR-548b-5p
- hsa-miR-31-5p
- hsa-miR-4528
- hsa-miR-548c-5p
- hsa-miR-766-3p
- hsa-miR-2115-3p
- hsa-miR-7153-3p
- hsa-miR-4446-3p
- hsa-miR-449c-5p
- hsa-miR-584-5p
- hsa-miR-4742-5p
- hsa-miR-3158-3p
- hsa-miR-548av-5p
- hsa-miR-7977
- hsa-miR-193b-3p
- hsa-miR-1273h-5p
- hsa-miR-545-3p
- hsa-miR-484
- hsa-miR-545-5p
- hsa-miR-8054
- hsa-miR-34b-5p
- hsa-miR-892c-5p
- hsa-miR-548ab
- hsa-miR-671-5p
- hsa-miR-4726-3p
- hsa-miR-877-3p
- hsa-miR-548ad-5p
- hsa-miR-7-5p
- hsa-miR-3689a-3p
